NFKB1 (nuclear factor kappa B subunit 1)
Homo sapiens, TransmiR v3, literature

Activated microRNAs (43):
- hsa-let-7a-3: PMID 22348059
- hsa-let-7b: PMID 22348059
- hsa-mir-100: PMID 26080425
- hsa-mir-120: HEK-293T, Luciferase reporter assay; PMID 36379282
- hsa-mir-122: Human oral keratinocytes, Luciferase reporter assay; PMID 33656264
- hsa-mir-125b-1: PMID 24418602
- hsa-mir-127: PMID 27869168
- hsa-mir-1286: PMID 24418602
- hsa-mir-130a: feedback loop; PMID 24885472, 27040383
- hsa-mir-136: PMID 26329426
- hsa-mir-143: HepG2;hepatic cancer cells, ChIP, Luciferase reporter assay; PMID 29236306
- hsa-mir-146a: feedback loop; human foreskin keratinocytes, ChIP, Luciferase reporter assay; chondrocytes;synoviocytes, ChIP; PMID 20061417, 22927641, 24107356, 24985472, 19021527, 29335520, 31077718
- hsa-mir-146b: feedback loop; PMID 24985472
- hsa-mir-148a: feedback loop; PMID 25971746
- hsa-mir-150: PMID 26935950
- hsa-mir-155: feedback loop; HEK-293T, ChIP, Luciferase reporter assay; PMID 17911593, 18940871, 24059932, 26899994, 28087411, 31926302
- hsa-mir-18a: AGS;MKN45, Luciferase reporter assay; Caco-2, Luciferase reporter assay; PMID 33113427, 29896300
- hsa-mir-200a: PMID 23565224
- hsa-mir-200b: PMID 23565224
- hsa-mir-20a: HK-2, ChIP; PMID 37715384
- hsa-mir-210: PMID 25833255, 25341039
- hsa-mir-223: AGS;BGC-823;SGC-7901, Luciferase reporter assay; PMID 29317648
- hsa-mir-224: PMID 22178270
- hsa-mir-2467: PMID 24418602
- hsa-mir-2909: PMID 23562784
- hsa-mir-301a: feedback loop; PMID 21113131
- hsa-mir-30c: PMID 26080425
- hsa-mir-30c-2: PMID 22431749
- hsa-mir-34a: feedback loop; PMID 22292433
- hsa-mir-365: PMID 21518763, 27023516
- hsa-mir-425: human umbilical vein endothelial cells, Luciferase reporter assay; PMID 24571667, 25154996, 31711985
- hsa-mir-4286: AGS;MKN45, Luciferase reporter assay; PMID 33113427
- hsa-mir-429: PMID 23565224
- hsa-mir-4454: PMID 24418602
- hsa-mir-449c: PMID 24418602
- hsa-mir-494: PMID 23646886
- hsa-mir-502: PMID 24418602
- hsa-mir-509: PMID 23646886
- hsa-mir-548as: H1299, ChIP-seq; PMID 30727918
- hsa-mir-577: HEK-293T;MGC803;MKN45, ChIP, Luciferase reporter assay; PMID 30879950
- hsa-mir-612: S462TY;ST88-14;HEK-293T, ChIP, Luciferase reporter assay; PMID 31197610
- hsa-mir-650: U251, EMSA; PMID 32986146
- hsa-mir-9-1: feedback loop; PMID 25149473

Repressed microRNAs (27):
- hsa-mir-29b-1: PMID 20564213
- hsa-mir-506: PMID 23717581
- hsa-mir-10b: PMID 22286762
- hsa-mir-29a: PMID 18977326, 20564213
- hsa-mir-590: PC9, Luciferase reporter assay; PMID 29549343
- hsa-mir-199a-2: feedback loop; PMID 22359598
- hsa-mir-24-1: PMID 22660635
- hsa-mir-30b: PMID 24418602
- hsa-mir-23b: PMID 22660635
- hsa-mir-548d: PMID 24418602
- hsa-mir-19a: ES-2, EMSA, ChIP, Luciferase reporter assay; PMID 31513316
- hsa-mir-29b: PMID 18977326
- hsa-mir-4485: PMID 24418602
- hsa-mir-3200: PMID 24418602
- hsa-mir-214: PMID 22359598
- hsa-mir-125b: PMID 17911593
- hsa-mir-195: PC-3, Luciferase reporter assay; PMID 33382217
- hsa-mir-27b: PMID 22660635
- hsa-mir-424: PMID 23724129
- hsa-mir-1276: THP-1, ChIP; PMID 24418602, 32673666
- hsa-mir-29c: PMID 18977326
- hsa-mir-1262: HEK-293T, Luciferase reporter assay; PMID 37867436
- hsa-mir-340: PMID 24418602
- hsa-mir-503: PMID 23724129
- hsa-mir-3620: PMID 24418602
- hsa-mir-17: PMID 22286762
- hsa-mir-219a-1: PMID 24418602

microRNAs reported both ways (4):
- hsa-mir-1908: PMID 26349979, 28039456
- hsa-mir-9: feedback loop; PMID 19289835, 22286762, 23078795
- hsa-mir-448: RL-14, Luciferase reporter assay; PMID 20798686, 33108349
- hsa-mir-21: vascular smooth muscle cells, Luciferase reporter assay; PMID 21081469, 21555366, 22286762, 25799148, 26080425, 29858071

Regulated microRNAs, direction not stated (1):
- hsa-mir-16: PMID 21081469
